# recycling endosome

Organism: Danio rerio
Source: Gene Ontology annotations
Aspect: cellular component
Evidence codes: EXP inferred from experiment; IBA biological aspect of ancestor; IDA direct assay; IEA electronic annotation; ISS sequence or structural similarity

An organelle consisting of a network of tubules that functions in targeting molecules, such as receptors transporters and lipids, to the plasma membrane.

Genes annotated directly (7):
- amotl2a (angiomotin like 2a): located in, EXP PMID:22362771; IEA
- relch (RAB11 binding and LisH domain, coiled-coil and HEAT repeat containing): is active in, IBA | located in, ISS; IEA
- washc1 (WASH complex subunit 1): is active in, IBA | located in, ISS
- rab11a (RAB11a, member RAS oncogene family): located in, IDA PMID:21976318
- rab13 (RAB13, member RAS oncogene family): located in, ISS
- entr1 (endosome associated trafficking regulator 1): is active in, IBA | located in, ISS; IEA
- rab11fip3 (RAB11 family interacting protein 3 (class II)): located in, ISS

Genes annotated directly: located in, IEA (19):
- arhgap44a (Rho GTPase activating protein 44a)
- arhgap44b (Rho GTPase activating protein 44b)
- atp11a (ATPase phospholipid transporting 11A)
- atp11c (ATPase phospholipid transporting 11C (ATP11C blood group))
- baiap3 (BAI1 associated protein 3)
- dnm1b (dynamin 1b)
- dnm3a (dynamin 3a)
- gper1 (G protein-coupled estrogen receptor 1)
- itsn1 (intersectin 1 (SH3 domain protein))
- kcnk1b (potassium two pore domain channel subfamily K member 1b)
- micall1a (MICAL-like 1a)
- micall2a (mical-like 2a)
- optn (optineurin)
- rab11fip1a (RAB11 family interacting protein 1 (class I) a)
- rab11fip1b (RAB11 family interacting protein 1 (class I) b)
- rab14l (RAB14, member RAS oncogene family, like)
- rnf11b (ring finger protein 11b)
- unc13d (unc-13 homolog D (C. elegans))
- vps53 (VPS53 subunit of GARP complex)

Genes annotated directly: located in, ISS; IEA (6):
- amotl2b (angiomotin like 2b)
- fer1l6 (fer-1 like family member 6)
- inpp5f (inositol polyphosphate-5-phosphatase F)
- lamp5 (lysosome associated membrane protein 5)
- vipas39 (VPS33B interacting protein, apical-basolateral polarity regulator, spe-39 homolog)
- vps51 (VPS51 subunit of GARP complex)

Genes annotated directly: is active in, IBA (8):
gpr161a, otomp, rab25a, rab4a, rab4b, si:ch211-176g13.8, tbc1d12b, tbc1d14

Genes annotated directly: is active in, IBA | located in, IEA (4):
- rab11fip5b (RAB11 family interacting protein 5b (class I))
- tfa (transferrin-a)
- meltf (melanotransferrin)
- rab11fip5a (RAB11 family interacting protein 5a (class I))

Further genes annotated to more specific terms (33):
zfyve27, vps50, scamp5a, rab11fip2, tpcn1, abcc4, atp11b, scamp5b, slc9a6a, slc39a4, pacsin2, sorl1, abcb11b, rab44, zdhhc2, slc9a7, micall2b, rap2aa, rab11fip4b, atp13a3, pllp, rab11fip4a, stx12l, cftr, sorcs2,
inpp4aa, ehd3, slc31a1, abhd17c, ehd2a, inpp4ab, stx12, rap2ab

Identifier: GO:0055037
Synonyms: endosomal recycling compartment
Parent terms: is a endosome
Child terms with annotated genes: recycling endosome membrane (38); postsynaptic recycling endosome (2); EARP complex (2)
